phospholipase A2 inhibitor activity (GO:0019834)
Homo sapiens, miEAA, GO Annotations indirect mature

microRNAs (12):
- hsa-miR-1-3p
- hsa-miR-132-3p
- hsa-miR-133a-3p
- hsa-miR-155-5p
- hsa-miR-196a-5p
- hsa-miR-206
- hsa-miR-218-5p
- hsa-miR-221-3p
- hsa-miR-26b-5p
- hsa-miR-30a-5p
- hsa-miR-335-5p
- hsa-miR-769-3p
